# prefoldin complex

Organism: Canis lupus familiaris
Source: Gene Ontology annotations
Aspect: cellular component
Evidence codes: IBA biological aspect of ancestor; IEA electronic annotation

A multisubunit chaperone that is capable of delivering unfolded proteins to cytosolic chaperonin, which it acts as a cofactor for. In humans, the complex is a heterohexamer of two PFD-alpha and four PFD-beta type subunits. In Saccharomyces cerevisiae, it also acts in the nucleus to regulate the rate of elongation by RNA polymerase II via a direct effect on histone dynamics.

Genes annotated directly (1):
- A0A8I3NSF5: part of, IBA

Genes annotated directly: part of, IEA (7):
PDRG1 A0A8I3MW62 LOC484977 A0A8I3ML28 A0A8I3NYV8 LOC102152612 A0A8I3RU47

Genes annotated directly: part of, IEA; IBA (10):
A0A8I3N5C3 A0A8I3N9N4 A0A8I3PSW1 A0A8I3Q8W7 A0A8I3RTE4 PFDN2 PFDN4 PFDN5 PFDN6 VBP1

Identifier: GO:0016272
Parent terms: is a protein-containing complex
